# Neuroblastoma recurrent

Organism: Homo sapiens
Source: DisGeNET, all sources
Class: Neoplastic Process

Score below 0.1, mostly text-mined (11):
- TP53 (tumor protein p53)
- HPR (haptoglobin-related protein)
- BCL2 (BCL2 apoptosis regulator)
- CDKN2A (cyclin dependent kinase inhibitor 2A)
- CSF2 (colony stimulating factor 2)
- IL2 (interleukin 2)
- MYCN (MYCN proto-oncogene, bHLH transcription factor)
- SCT (secretin)
- SLC6A2 (solute carrier family 6 member 2)
- SSTR2 (somatostatin receptor 2)
- RALBP1 (ralA binding protein 1)

UMLS: C0278695
